MLANA
Homo sapiens, Harmonizome dataset MSigDB Cancer Gene Co-expression Modules

melan-A.  (NCBI Entrez Gene Database, 2315)

Link: http://www.broadinstitute.org/gsea/msigdb/cards/CAR_MLANA
Set type: co-expressed gene
Association: gene-gene associations by co-expression of genes across collections of microarray samples
Measurement: gene expression by microarray or RNA-seq

Genes (42):
IGHMBP2, NPPA, CD40, PAX6, TRIM58, PCBP3, ZNF157, CEACAM4, POU6F2, PFKFB2, KRT2, MC2R, PRPH, ST3GAL2, SEMA4D, EFNA3, WNT10B, KRT33A, STATH, MLANA, IGSF9B, FOSL1, PSG1, CYP11A1, RREB1,
KRT86, SIRPB1, PRSS16, NCKIPSD, SULT4A1, SLC12A4, POU4F1, SLC30A3, SLC4A8, BUD23, TNP1, TNFRSF25, VAMP1, ZKSCAN3, ADCYAP1, ATP1B2, PVT1
